Transcription factor: HOXA2 (homeobox A2)
Species: Homo sapiens
Database: ChEA3 tissue library, ovary
Content: genes co-expressed with the factor in samples of this tissue

Co-expressed genes (300):
OR8R1P, FIG4, SMIM19, EEF1A1P34, USP16, HARS1, SLC25A5P5, RP11-397E7.4, ATRIP, RP11-747H12.1, RP6-218J18.2, CTD-2258A20.3, AMELX, RFPL3S, KRTAP10-13P, BTN1A1, IFNL4, RP11-97N10.1, OR51H2P, SUMO2P17, MTND1P11, OR51F5P, RP5-901A4.5, CICP11, ZBTB14,
ABCA17P, CH507-254M2.4, RP5-964H19.2, LGALS7, CTD-2033A16.2, KRT8P23, AC018442.1, Z95704.3, RP11-510M2.4, RP11-296P7.4, RP11-1109M24.15, MED28P8, OR8H1, MTND4LP10, WFIKKN1, CLRN2, HOXA5, OSCAR, ASS1P1, DRG1, RP11-565H13.3, SH2D7, RP11-807H22.5, OR51I1, CICP20,
PTCRA, RP11-560A7.1, OR7E8P, EEF1DP5, RP11-419M24.5, RP3-497J21.1, RP11-549A6.1, GALNTL6, AC006509.4, ZNF724, OR2A12, EXOGP1, IRX1, CNGA1, MIS18A, SLC1A7, POU4F3, GARIN5B, YBX1P7, HOXA4, ARL2BPP1, CALR4P, SOX10, MYL10, RP11-677O4.4,
THBD, IGF2BP3, FAM90A10, CDH22, CRYAA, CNGA4, MARK2P6, RP11-140K17.2, HOXA3, C6orf47, RP11-995C19.2, RP11-333A23.2, MTCO1P51, BRWD1P3, DEK, TRHDE, OR10R3P, ALG8, TUBBP8, RAB44, BEND3P2, FBL, CCDC154, WFDC10B, PLEKHG7,
P2RX6, RP11-798G7.4, CHIC2, TEDDM1, SLC22A8, AP000580.1, FA2H, RP11-420H19.1, CH507-236L23.2, CH507-338C24.2, RP11-794P6.2, KRTAP5-9, CLNS1A, SPATA31A7, AC002984.2, HHIPL2, TIMM50, DUSP8P1, FAM27E3, YRDC, OR52I1, EID2, BX842568.1, RP11-241I20.1, AC092570.4,
RP11-343H5.4, EID2B, C19orf47, TMCO1, SPHK1, RP11-355I22.8, MYO5BP3, RPS11P1, CDKN3, RP11-402G3.3, CTD-2521M24.10, ZNF775, TRBV7-3, RLN2, METTL23, MED29, KSR2, ATG2A, RP1-4G17.5, CLCN3, FOXD3, RP1-128M12.3, IGKV1D-17, RP11-475I24.1, SPDYE20P,
CTB-95D12.1, SLC49A4, SAMD4B, RP11-61N20.3, SLC5A5, EPHA1, ADCY10P1, RP11-84C10.1, TSHR, KPNA1, TFPT, DLGAP5, CA2, SLC35G3, SERTAD3, SELENOV, BPIFA2, SAXO4, DUX4L27, KEL, PPP1R21, RBM25, ANKRD34B, OR7E29P, CTB-88F18.2,
AC008984.6, PSMG1, WDR81, ZNF890P, FKBP4P2, RP11-546B8.1, CTD-2554C21.1, SRRD, TSNARE1, PLEKHA7, CBX3P4, PSTPIP1, TFG, RP11-927P21.7, PARP2, PSRC1, SLC49A3, BTF3L4, EIF3EP1, KRT78, COPS3, RPL7AP33, SPATA31B1P, RP11-73M18.2, MTMR1,
RP11-516A11.1, ANAPC7, C4orf51, TRPC4, NRL, RP11-385D13.1, PHB1P21, PSMC4, FCN1, KCTD21, PSMD8, LONRF2P1, TNK1, CHCHD2P9, C16orf96, POP4, PTTG1, RPS16, AC011043.2, AC011841.1, HMGN1, SOCS4, CCNK, MALSU1, COX7B2,
TCEAL8, TTLL1, TSEN34, MAMLD1, PRRG2, CFAP298, BEX4, ATP5PF, CBX1, MTND3P2, TRIM44, SEPTIN4, IFT57, KRT26, MBOAT7, ERICH6B, IFNA5, DSCR4, FANCG, TPX2, OR5P1P, SPA17, HMMR, OR2A5, AC008265.2,
RPS17P1, C5orf34, THAP12, SERP2, DLL3, SNX24, PDE10A, ACYP1, XRCC4, USP39, RBM17, ZBED8L, SRCIN1, HS3ST5, HOXA1, ZFYVE19, RPL7P50, CSE1L, WSCD2, RYR1, AC104389.31, ARL4D, ATP2B3, AGAP13P, RP11-81M19.3,
MIX23, FAM90A5, SUPT5H, MRPS22, FAM90A4P, GJA3, RP11-80H18.3, TNNI3, AC090505.5, TAFA1, COIL, THAP10, PUM3, FRMD5, FAM90A18, FAM90A19, RUVBL1, BCORL1, ARPP21, KIF18A, FAM90A8, LPIN3, FBXO5, HPF1, RP11-475E11.2
